# positive regulation of AMPA glutamate receptor clustering

Organism: Rattus norvegicus
Source: Gene Ontology annotations
Aspect: biological process
Evidence codes: IMP mutant phenotype

Any process that activates or increases the frequency, rate or extent of AMPA glutamate receptor clustering.

Genes annotated directly (8):
- Dlg4 (discs large MAGUK scaffold protein 4): involved in, IMP PMID:19596852
- Git1 (GIT ArfGAP 1): involved in, IMP PMID:12629171
- Nsf (N-ethylmaleimide sensitive factor, vesicle fusing ATPase): involved in, IMP PMID:28057533
- Pick1 (protein interacting with PRKCA 1): involved in, IMP PMID:28057533
- Ppfia1 (PPFI scaffold protein A1): involved in, IMP PMID:11931740
- Snx27 (sorting nexin 27): involved in, IMP PMID:25071192
- Ssh1 (slingshot protein phosphatase 1): involved in, IMP PMID:20442266
- Zdhhc2 (zDHHC palmitoyltransferase 2): involved in, IMP PMID:19596852

Identifier: GO:1904719
Synonyms: positive regulation of alpha-amino-3-hydroxy-5-methyl-4-isoxazole propionate selective glutamate receptor clustering; positive regulation of AMPA receptor clustering; up regulation of alpha-amino-3-hydroxy-5-methyl-4-isoxazole propionate selective glutamate receptor clustering; up regulation of AMPA glutamate receptor clustering; up regulation of AMPA receptor clustering; up-regulation of alpha-amino-3-hydroxy-5-methyl-4-isoxazole propionate selective glutamate receptor clustering
Parent terms: is a positive regulation of postsynaptic membrane organization; is a positive regulation of receptor clustering; is a regulation of AMPA glutamate receptor clustering
Regulates: positively regulates AMPA glutamate receptor clustering
